Organism: Rattus norvegicus
Source: Gene Ontology annotations
Aspect: biological process
Evidence codes: IEA electronic annotation; IMP mutant phenotype; ISO sequence orthology; ISS sequence or structural similarity

Genes annotated directly (6):
- Tfap2b (transcription factor AP-2 beta): involved in, ISO
- Stra6 (signaling receptor and transporter of retinol STRA6): involved in, ISO
- Myocd (myocardin): acts upstream of or within, ISO
- Ptger4 (prostaglandin E receptor 4): involved in, IMP PMID:16303610
- Foxf1 (forkhead box F1): involved in, IEA; ISO
- Hpgd (15-hydroxyprostaglandin dehydrogenase): involved in, ISS; IEA; ISO

GO term: ductus arteriosus closure
The morphogenesis process in which the ductus arteriosus changes to no longer permit blood flow after birth. The ductus arteriosus is the shunt between the aorta and the pulmonary artery which allows blood to bypass the fetus' lungs.
Identifier: GO:0097070
Parent terms: is a artery morphogenesis
